# positive regulation of necroptotic process (GO:0060545)

Organism: Mus musculus
Source: miEAA, GO Annotations indirect mature

microRNAs (5):
- mmu-miR-17-5p
- mmu-miR-124-3p
- mmu-miR-155-5p
- mmu-miR-7a-5p
- mmu-miR-541-5p
